# Peutz-Jeghers syndrome

Organism: Homo sapiens
Source: Rat Genome Database disease ontology annotations
Evidence codes: EXP inferred from experiment; IAGP association of genotype and phenotype; ISS sequence or structural similarity; TAS traceable author statement

An intestinal disease characterized by melanocytic macules of the lips, buccal mucosa, and digits; multiple gastrointestinal hamartomatous polyps; and an increased risk of various neoplasms that has material basis in heterozygous mutation in the serine/threonine kinase STK11 gene on chromosome 19p13.

Genes annotated directly (2):
- DEFA5 (defensin alpha 5): EXP from CTD PMID:17934846
- STK11 (serine/threonine kinase 11): EXP from CTD PMID:26887594; IAGP from ClinVar; IAGP from OMIM; 59 more

Identifier: DOID:3852
Synonyms: periorificial lentiginosis syndrome; Peutz Jegher's syndrome; Peutz Jeghers polyp; Peutz Jeghers Polyposis; Peutz-Jegher syndrome; PJS
Parent terms: is a intestinal disease; is a Cronkhite-Canada syndrome; is a Lentigo; is a Hereditary Neoplastic Syndromes
